Organism: Homo sapiens
Source: Enrichr library Rummagene signatures
Set type: gene sets mined from supplementary tables of open-access papers
Resource: https://rummagene.com/

Labelled down (1230):
AADACL3, AASS, ABAT, ABCA1, ABCA5, ABCC5, ABCD4, ABCG2, ABHD1, ABHD10, ABHD12, ABHD5, ABR, ABTB1, ACAD8, ACAD9, ACADSB, ACAT1, ACE2, ACER3, ACKR4, ACO1, ACOT1, ACOT2, ACOT7,
ACOX2, ACSBG1, ACSF2, ACSL1, ACSL3, ACSM1, ACSS2, ACSS3, ACVR2A, ACVR2B, ACYP2, ADAM15, ADAMTS19, ADAMTSL4, ADAT2, ADCY2, ADD3, ADGB, ADGRA3, ADGRD1, ADGRG1, ADGRG6, ADGRL1, ADHFE1, ADIG,
ADIPOR2, ADORA1, ADSS1, AFF1, AGMO, AGTR1, AIFM2, AK4, AK4P3, AKAP12, AKAP13, AKAP7, AKAP8L, AKR1C1, AKR1C2, AKR1C3, AKR1C4, ALCAM, ALDH1A1, ALDH1L2, ALDH2, ALDH3A2, ALDH5A1, ALMS1, ALOXE3,
AMACR, AMIGO2, AMN1, AMOT, ANAPC2, ANGPT4, ANGPTL1, ANGPTL4, ANK3, ANKH, ANKS1A, ANO10, ANO3, ANP32A, ANP32CP, ANXA9, AOX1, AP1AR, APLP1, APOA1, APOD, APOE, AQP9, ARHGAP24, ARHGAP32,
ARHGAP6, ARHGEF28, ARMC12, ARRDC2, ARRDC3, ARSB, ARSK, AS3MT, ASAH1, ASAP1, ASB11, ASH1L, ASPH, ATG10, ATG13, ATG14, ATOSA, ATP11C, ATP13A4, ATP13A5, ATP1A2, ATP6V1B1, ATP6V1C2, AXDND1, B3GALT2,
B3GALT4, B4GALT6, BAMBI, BAZ2B, BBOX1, BCAT2, BCHE, BCKDHB, BCL6, BCL7A, BCO2, BEGAIN, BEND5, BEX1, BEX2, BHLHE41, BMAL1, BMP2, BMP4, BNIP3L, BOC, BSCL2, BTBD3, BTBD8, BTC,
C1QTNF7, C2CD2, C4A, C4B, C4B_2, CA5B, CACNA1D, CALB1, CALCA, CALCOCO1, CALCOCO2, CALHM4, CAMTA1, CAPN5, CARD14, CASD1, CAT, CATSPERG, CAV1, CAVIN4, CBLN2, CBS, CCDC107, CCDC146, CCDC190,
CCDC191, CCDC30, CCDC57, CCDC66, CCDC77, CCDC78, CCDC85A, CCDC92, CCL26, CCN5, CCND3, CCSER1, CD300LG, CD36, CD52, CD55, CDCA7L, CDH4, CDHR2, CDK18, CDK3, CDKAL1, CDKL2, CDKL5, CEACAM1,
CEACAM5, CEACAM6, CEACAM7, CELF4, CENATAC, CEP112, CEP126, CEP128, CERS2, CERS4, CERS5, CES3, CES4A, CFAP36, CFAP69, CFH, CGN, CGNL1, CHD1L, CHD6, CHODL, CHPT1, CHRDL1, CHRNE, CHST1,
CIART, CIDEA, CIRSR, CITED2, CKM, CLDN1, CLDN10, CLDN3, CLDN8, CLEC16A, CLIP4, CLMN, CLMP, CLPX, CLSTN3, CLYBL, CNN1, CNTFR, COCH, COL6A2, COQ8A, COX4I2, CPA4, CPE, CPEB1,
CPEB3, CPED1, CPM, CPQ, CPVL, CPZ, CR2, CRACD, CREB5, CREBRF, CREG1, CRISPLD1, CRNN, CROT, CRPPA, CRTAC1, CRYAB, CSDC2, CSNK2A2, CSPP1, CST6, CTSF, CTTNBP2, CXCL12, CYB561D1,
CYB5R3, CYFIP2, CYP11A1, CYP17A1, CYP1A1, CYP2B6, CYP2U1, CYP39A1, CYP8B1, CYSRT1, D2HGDH, DACH1, DAPL1, DAPP1, DBP, DCP1B, DDAH2, DDHD1, DDRGK1, DECR1, DEPP1, DES, DGAT2L6, DHRS3, DHRS7B,
DIPK1B, DIPK2A, DKK2, DLK2, DLX5, DLX6, DMAC2L, DMTF1, DNAI7, DNAJA4, DNAJC12, DNAJC6, DNASE1L2, DNM1, DOCK8, DOP1B, DPY19L4, DRC1, DSG2, DST, DTWD1, DTX2, DUSP28, DYNC1I1, DYNC2I1,
DYNLRB2, EBF2, ECH1, ECHDC1, ECHDC2, ECHS1, ECI2, EDN1, EEPD1, EFCAB7, EFEMP1, EFHC1, EFHD1, EFNA3, EFNA5, EGLN3, EHHADH, ELAC1, ELF5, ELMOD3, ELOVL3, ELOVL4, ELOVL7, EMB, EMC9,
ENGASE, ENKD1, ENPP1, ENPP3, ENPP4, ENTREP1, EPB41L3, EPB41L4B, EPC1, EPCAM, EPHB1, EPHX1, EPHX2, EPHX3, EPPK1, EPS15L1, EPS8L3, ERBB2, ERGIC3, ERMARD, ETFRF1, ETNPPL, ETV5, EVC2, EXPH5,
EYA1, EZH1, F3, FA2H, FAABTP, FAAH, FABP9, FADS6, FAH, FAIM, FAM13A, FAM167A, FAM181B, FAM222A, FAM229B, FAM234A, FAM234B, FAR2, FASN, FAT4, FBP1, FBP2, FBXL20, FBXL3, FBXO2,
FBXO25, FBXO44, FCGRT, FCHO1, FDX1, FEZ1, FGF10, FGF13, FGF18, FGF21, FGF22, FGFBP1, FGFR1, FGL1, FHL1, FHOD3, FITM1, FITM2, FIZ1, FKBP15, FKBP5, FLT3LG, FMO2, FMO3, FMO5,
FOXO4, FRMD3, FRY, FST, FXYD1, FYB2, FYCO1, GABARAPL1, GABARAPL3, GABBR1, GABRP, GAL3ST1, GALNT15, GAN, GAS6, GATA3, GATM, GCDH, GCNT4, GCOM1, GDAP1, GDPD3, GFRA1, GGACT, GHR,
GIGYF1, GINM1, GIPC2, GJB1, GJB3, GJB4, GLT8D2, GLUL, GNAL, GNG4, GPAM, GPC4, GPD1, GPD1L, GPLD1, GPNMB, GPR155, GPR173, GPR37, GPRC5D, GPRIN2, GRB14, GRB7, GRIA3, GSN,
GSPT2, GSTT1, GSTT2, GSTT2B, GSTZ1, GUCY1A1, HACD2, HACD3, HACL1, HADH, HAL, HAUS5, HDAC10, HDAC11, HECTD4, HEPHL1, HERC1, HERC2, HES2, HEY1, HIVEP1, HLF, HNMT, HOXA4, HOXA5,
HOXA9, HOXC8, HOXD11, HSD17B12, HSD17B13, HSD3B1, HSD3B2, HSPB6, HSPBAP1, ICE2, ID2, ID4, IDE, IDNK, IFT52, IFT74, IFT81, IGFBP1, IGIP, IKZF2, IL1R2, IL20RA, IL20RB, IL34, IL38,
INHBB, IP6K2, IQANK1, IQCE, IQCK, IQGAP2, IQSEC1, IRAK2, IRX4, IRX6, ISLR, ISM1, ISOC1, ITGA10, ITGA7, ITGB3BP, ITGB7, ITGBL1, ITIH5, ITPKB, ITPR1, ITPR2, ITPRID2, IZUMO4, JADE2,
JAG2, JMJD7-PLA2G4B, JMY, JPH1, JPH4, KANK2, KANK4, KANSL1L, KAT8, KCNK5, KCNMB1, KCNMB4, KCTD4, KCTD6, KDM7A, KDSR, KERA, KHK, KIF21A, KIT, KLF11, KLF15, KLHDC3, KLHL17, KLHL22,
KLHL24, KLHL26, KLHL29, KMT2C, KMT5B, KRT15, KRT18, KRT19, KRT23, KRT25, KRT26, KRT27, KRT28, KRT32, KRT33A, KRT35, KRT40, KRT7, KRT72, KRT73, KRT74, KRT75, KRT79, KRT8, KRT81,
KRT82, KRT84, KRT85, KRT86, KRTAP1-1, KRTAP1-3, KRTAP1-4, KRTAP1-5, KRTAP11-1, KRTAP12-2, KRTAP12-3, KRTAP3-1, KRTAP3-3, KRTAP9-2, KRTAP9-3, KRTAP9-4, KRTAP9-6, KRTAP9-7, KRTAP9-8, KRTAP9-9, LAMA2, LAMB2, LAPTM4B, LARGE2, LARP6,
LCN2, LDAH, LDOC1, LFNG, LGALS3, LGALS4, LGI1, LGR4, LHFPL5, LHX2, LIFR, LIN7B, LIPK, LIPM, LIX1, LMBRD2, LMOD1, LNX1, LONRF1, LONRF3, LPAR2, LPIN2, LRATD2, LRIG3, LRP5,
LRRC17, LRRN2, LRRN4CL, LTBP4, LTC4S, LTF, LVRN, LY6E, LY6G6D, LY75, LY75-CD302, LYSMD2, LYST, MAB21L4, MACROH2A2, MAGIX, MAOB, MAP1B, MAP1LC3A, MAP3K13, MAP6D1, MAPRE3, MAT1A, MATN2, MBOAT2,
MBOAT7, MBP, MCCC1, MCEE, MCF2L, MCFD2, MCRIP2, MCTP1, MEOX2, METTL27, MFAP4, MGAT4A, MGLL, MGST1, MGST2, MIA, MIMS2, MINDY1, MITF, MKS1, MLF1, MLLT3, MLPH, MLXIP, MLYCD,
MMP16, MMP7, MMUT, MNT, MOB3B, MOGAT2, MORN4, MOSPD1, MOSPD2, MOXD1, MPIG6B, MPZ, MRTFB, MSRA, MSS51, MST1, MST1L, MT4, MTOR, MTUS1, MTUS2, MUC15, MUSTN1, MYB, MYCL,
MYCLP1, MYCN, MYH11, MYOC, MYOM1, MYOZ1, MYSM1, MYZAP, N4BP2L1, N4BP3, NAA16, NAALADL2, NAB2, NAMPT, NAP1L5, NDRG4, NECAB3, NEUROD2, NFATC1, NFE2L3, NFIA, NFIB, NFIX, NGEF, NGFR,
NIBAN1, NKAPL, NME4, NOD2, NOP53, NOS1AP, NOVA1, NOXA1, NPNT, NPR1, NPR3, NPTXR, NPY1R, NPY5R, NR1D1, NR3C1, NRGN, NTRK2, NTRK3, NUDT12, NUDT6, NUPR1, NUPR2, NXPE3, OCLN,
ODAD4, ORMDL3, OSBPL1A, OSGIN2, OSR1, OSR2, OTOR, OTX1, OXR1, P4HTM, PACSIN1, PADI3, PAIP2B, PAK3, PALD1, PALM, PAQR3, PARD3B, PATZ1, PCBD1, PCCA, PCCB, PCK2, PCNX1, PCNX4,
PCOLCE2, PCSK4, PDCD7, PDE1A, PDE4DIP, PDE9A, PDGFRL, PDK2, PDK3, PDK4, PDLIM2, PDLIM3, PDZD2, PDZK1, PDZK1P1, PDZRN3, PEG3, PENK, PER1, PEX10, PEX16, PEX26, PEX3, PGAP4, PGM5,
PGRMC2, PHACTR1, PHGR1, PHLDB1, PHTF1, PHYHD1, PHYHIP, PHYKPL, PI16, PIERCE2, PIGP, PIGR, PIGS, PIGV, PIGZ, PIK3C2G, PIK3IP1, PIK3R1, PIR, PKIB, PLA2G4B, PLA2G6, PLA2G7, PLA2R1, PLAC9,
PLBD1, PLCB4, PLCE1, PLEKHA6, PLEKHA7, PLEKHF1, PLEKHH2, PLIN2, PLN, PLP1, PLPP4, PLPP6, PLSCR4, PLXDC2, PMM1, PNLDC1, PNPLA2, POF1B, POLG2, POLR2M, POLR3GL, PON3, POPDC3, POR, POSTN,
PPARG, PPM1K, PPP1R1B, PPP1R36, PPT2, PRDM8, PRG4, PRKCE, PRLR, PROCA1, PRODH, PRPF40B, PRR15, PRR15L, PRRG2, PRSS8, PSAPL1, PSG1, PSG3, PSG4, PSG6, PSG7, PSG8, PSG9, PSPH,
PTCH1, PTDSS1, PTER, PTGDS, PTGER4, PTGES, PTGIS, PTGS1, PTN, PTPRD, PTPRU, PXMP4, PYGB, RAB11FIP1, RAB15, RAB30, RABEP2, RADIL, RALGPS1, RAMP1, RASD1, RASEF, RASGEF1B, RASL11A, RASSF9,
RBL2, RBM24, RBM47, RBPMS2, RDH16, REEP5, RETREG1, RETREG2, REV3L, RFTN2, RHBDD2, RHBG, RHPN2, RHPN2P1, RIC3, RMDN3, RNASE4, RNF128, RNF150, RNF157, RNF34, RNF43, ROBO2, ROGDI, RORA,
RORC, RPS6KA5, RRAD, RRAGB, RRAGD, RSPO1, RTN3, RUFY1, RUNDC3B, RUSC2, RXRA, RXRG, RYR2, S100A13, S100A3, SACK1D, SALL2, SARAF, SARDH, SASH1, SATB1, SCAPER, SCARB1, SCGB2A1, SCGB2A2,
SCN4B, SCRN3, SCUBE2, SDR16C5, SEC14L4, SECISBP2L, SELENOP, SEMA6A, SERPINA1, SERPINB10, SERPINB7, SESN1, SETBP1, SETMAR, SFMBT1, SFMBT2, SGK2, SGPL1, SGPP1, SH2D4A, SH3BGR, SH3RF3, SHISA2, SHPK, SHROOM1,
SIRT3, SLC10A5, SLC12A7, SLC15A1, SLC16A11, SLC16A14, SLC19A3, SLC22A17, SLC22A5, SLC25A20, SLC25A22, SLC25A33, SLC25A34, SLC26A7, SLC27A4, SLC29A1, SLC2A4, SLC30A3, SLC34A2, SLC35D3, SLC35F3, SLC37A2, SLC37A4, SLC39A2, SLC39A6,
SLC40A1, SLC46A1, SLC6A1, SLC6A15, SLC6A20, SLC6A4, SLC7A8, SLC9A2, SLC9A9, SLCO2B1, SLCO3A1, SLF1, SMARCA2, SMARCD3, SMIM19, SMIM5, SMPD1, SMPDL3A, SNAPC4, SNX25, SNX29, SNX29P2, SOAT1, SOD3, SORBS1,
SORBS2, SORBS3, SORL1, SOX5, SP140, SP140L, SPART, SPATA7, SPEF2, SPICE1, SPINK6, SPINT2, SPOCK2, SPP1, SPR, SPRY1, SPRY2, SPSB2, SPSB3, SRCIN1, SREBF1, SRGAP3, SRM, SSPN, ST3GAL5,
ST3GAL6, ST7L, ST8SIA1, STARD5, STAT5A, STK36, STOX2, STX19, SULT1C3, SULT1C4, SULT4A1, SUN2, SUSD2, SYBU, SYNE2, SYNE3, SYNM, SYT1, SYT4, TAF1A, TANC1, TARS3, TATDN1, TAX1BP1, TCAIM,
TCAP, TCEA2, TCF12, TCHHL1, TCP11L2, TCTA, TCTN2, TDO2, TELO2, TENM4, TET1, TEX264, TFAP2B, TGFBR3, TGM5, THEM5, THNSL2, THRA, THRSP, THYN1, TIMP3, TIMP4, TIPE1, TJP3, TLCD1,
TLCD5, TLE2, TLN2, TLR5, TM7SF3, TMBIM6, TMEM102, TMEM107, TMEM109, TMEM117, TMEM140, TMEM164, TMEM205, TMEM220, TMEM229B, TMEM268, TMEM42, TMEM43, TMEM45A, TMOD2, TNS1, TPD52L1, TPP2, TPPP, TRABD,
TRIM2, TRIM36, TRIM65, TSACC, TSC22D3, TSGA10, TSHZ1, TSPYL4, TTC17, TTC38, TTC39B, TTC7A, TTLL10, TUBA8, TUFT1, TWNK, TXNIP, TYRO3, UBE2L6, UBXN6, UCHL1, UGT1A1, ULK1, UNC13D, UNC5B,
UNC93B1, UPK3B, URAD, URGCP, USP2, USP53, UST, UTRN, UVRAG, VAMP2, VEGFD, VIPR1, VIPR2, VPS13D, VPS25, VPS26C, VRK3, VSIG8, VTCN1, WASF3, WBP1, WFDC2, WIF1, XPC, YPEL1,
ZAR1L, ZBTB16, ZBTB4, ZC3H6, ZDHHC1, ZDHHC9, ZEB2, ZFP36L2, ZKSCAN8, ZMIZ2, ZMYM4, ZNF202, ZNF22, ZNF263, ZNF32, ZNF362, ZNF395, ZNF420, ZNF438, ZNF48, ZNF608, ZNF609, ZNF618, ZNF652, ZNF667,
ZNF771, ZNF8, ZNF853, ZRANB1, ZSCAN26

Gene set: PMC9388621-41598 2022 17111 MOESM1 ESM.xlsx-DOWN M2-symbol
Study: PMC9388621
